Organism: Homo sapiens
Source: miEAA, GO Annotations indirect mature

microRNAs (259):
hsa-let-7a-2-3p, hsa-let-7b-5p, hsa-let-7e-5p, hsa-let-7g-3p, hsa-let-7g-5p, hsa-let-7i-5p, hsa-miR-1-3p, hsa-miR-100-5p, hsa-miR-106a-3p, hsa-miR-106a-5p, hsa-miR-106b-5p, hsa-miR-1179, hsa-miR-1183, hsa-miR-1200, hsa-miR-122-3p, hsa-miR-1228-3p, hsa-miR-1236-3p, hsa-miR-1237-3p, hsa-miR-1247-3p, hsa-miR-1248, hsa-miR-125a-3p, hsa-miR-125b-5p, hsa-miR-127-5p, hsa-miR-1281, hsa-miR-1285-3p,
hsa-miR-129-5p, hsa-miR-1304-3p, hsa-miR-1307-3p, hsa-miR-130a-3p, hsa-miR-138-5p, hsa-miR-141-5p, hsa-miR-142-3p, hsa-miR-143-3p, hsa-miR-145-5p, hsa-miR-1468-3p, hsa-miR-146a-5p, hsa-miR-146b-5p, hsa-miR-148a-3p, hsa-miR-148b-3p, hsa-miR-150-5p, hsa-miR-153-3p, hsa-miR-155-5p, hsa-miR-17-5p, hsa-miR-181b-2-3p, hsa-miR-181b-5p, hsa-miR-181d-5p, hsa-miR-186-3p, hsa-miR-187-3p, hsa-miR-18a-3p, hsa-miR-191-3p,
hsa-miR-1911-3p, hsa-miR-1913, hsa-miR-1915-3p, hsa-miR-193a-3p, hsa-miR-193b-3p, hsa-miR-196a-3p, hsa-miR-1976, hsa-miR-19a-3p, hsa-miR-200a-3p, hsa-miR-203a-3p, hsa-miR-203b-3p, hsa-miR-205-5p, hsa-miR-20a-5p, hsa-miR-20b-5p, hsa-miR-21-5p, hsa-miR-212-5p, hsa-miR-218-5p, hsa-miR-219a-1-3p, hsa-miR-22-3p, hsa-miR-24-3p, hsa-miR-25-3p, hsa-miR-26b-5p, hsa-miR-29a-3p, hsa-miR-302a-3p, hsa-miR-302b-3p,
hsa-miR-302b-5p, hsa-miR-302c-3p, hsa-miR-302d-3p, hsa-miR-302d-5p, hsa-miR-302e, hsa-miR-3130-3p, hsa-miR-3152-3p, hsa-miR-3155a, hsa-miR-3155b, hsa-miR-3157-5p, hsa-miR-3174, hsa-miR-3177-5p, hsa-miR-3187-3p, hsa-miR-3187-5p, hsa-miR-32-5p, hsa-miR-320a-3p, hsa-miR-324-3p, hsa-miR-328-3p, hsa-miR-335-5p, hsa-miR-34a-5p, hsa-miR-363-3p, hsa-miR-3658, hsa-miR-367-3p, hsa-miR-3677-5p, hsa-miR-3680-3p,
hsa-miR-372-3p, hsa-miR-373-3p, hsa-miR-374c-3p, hsa-miR-378a-5p, hsa-miR-3934-5p, hsa-miR-4252, hsa-miR-4275, hsa-miR-4279, hsa-miR-4284, hsa-miR-4324, hsa-miR-4325, hsa-miR-4424, hsa-miR-4433b-3p, hsa-miR-4435, hsa-miR-4436a, hsa-miR-4460, hsa-miR-4485-5p, hsa-miR-4509, hsa-miR-450b-5p, hsa-miR-452-3p, hsa-miR-452-5p, hsa-miR-4635, hsa-miR-4638-5p, hsa-miR-4645-5p, hsa-miR-4659a-3p,
hsa-miR-4659b-3p, hsa-miR-4668-5p, hsa-miR-4673, hsa-miR-4680-5p, hsa-miR-4682, hsa-miR-4691-5p, hsa-miR-4694-3p, hsa-miR-4698, hsa-miR-4699-3p, hsa-miR-4701-5p, hsa-miR-4707-3p, hsa-miR-4722-3p, hsa-miR-4726-3p, hsa-miR-4727-3p, hsa-miR-4731-5p, hsa-miR-4733-3p, hsa-miR-4738-3p, hsa-miR-4742-3p, hsa-miR-4742-5p, hsa-miR-4744, hsa-miR-4755-3p, hsa-miR-4757-5p, hsa-miR-4772-3p, hsa-miR-4778-3p, hsa-miR-4793-3p,
hsa-miR-4793-5p, hsa-miR-4798-5p, hsa-miR-484, hsa-miR-5000-3p, hsa-miR-5001-3p, hsa-miR-507, hsa-miR-508-5p, hsa-miR-5089-5p, hsa-miR-512-3p, hsa-miR-5189-5p, hsa-miR-5193, hsa-miR-5196-3p, hsa-miR-519d-3p, hsa-miR-520a-3p, hsa-miR-520b-3p, hsa-miR-520c-3p, hsa-miR-520d-3p, hsa-miR-520e-3p, hsa-miR-520g-3p, hsa-miR-520h, hsa-miR-526b-3p, hsa-miR-526b-5p, hsa-miR-544a, hsa-miR-544b, hsa-miR-548a-3p,
hsa-miR-548ae-3p, hsa-miR-548ah-3p, hsa-miR-548aj-3p, hsa-miR-548am-3p, hsa-miR-548aq-3p, hsa-miR-548ar-3p, hsa-miR-548av-3p, hsa-miR-548az-3p, hsa-miR-548e-3p, hsa-miR-548f-3p, hsa-miR-548g-3p, hsa-miR-548j-3p, hsa-miR-548s, hsa-miR-548u, hsa-miR-548x-3p, hsa-miR-557, hsa-miR-5571-5p, hsa-miR-5586-3p, hsa-miR-5589-5p, hsa-miR-571, hsa-miR-588, hsa-miR-595, hsa-miR-6072, hsa-miR-6077, hsa-miR-612,
hsa-miR-619-5p, hsa-miR-630, hsa-miR-640, hsa-miR-642a-3p, hsa-miR-642b-3p, hsa-miR-648, hsa-miR-6506-5p, hsa-miR-6512-3p, hsa-miR-6515-3p, hsa-miR-652-3p, hsa-miR-660-3p, hsa-miR-661, hsa-miR-670-3p, hsa-miR-6720-5p, hsa-miR-6727-3p, hsa-miR-6736-3p, hsa-miR-6738-3p, hsa-miR-6741-3p, hsa-miR-6744-3p, hsa-miR-6747-3p, hsa-miR-6749-3p, hsa-miR-6753-5p, hsa-miR-6764-5p, hsa-miR-6778-3p, hsa-miR-6787-3p,
hsa-miR-6790-3p, hsa-miR-6791-3p, hsa-miR-6792-3p, hsa-miR-6798-5p, hsa-miR-6807-5p, hsa-miR-6809-5p, hsa-miR-6821-3p, hsa-miR-6829-3p, hsa-miR-6836-3p, hsa-miR-6840-3p, hsa-miR-6849-3p, hsa-miR-6860, hsa-miR-6868-3p, hsa-miR-6870-3p, hsa-miR-6878-3p, hsa-miR-6881-3p, hsa-miR-6890-3p, hsa-miR-6891-3p, hsa-miR-7-5p, hsa-miR-7158-3p, hsa-miR-7161-5p, hsa-miR-764, hsa-miR-766-3p, hsa-miR-767-5p, hsa-miR-7703,
hsa-miR-8084, hsa-miR-8086, hsa-miR-877-3p, hsa-miR-891b, hsa-miR-92a-3p, hsa-miR-92b-3p, hsa-miR-93-5p, hsa-miR-939-3p, hsa-miR-942-5p

microRNA set: positive regulation of chemokine (C-X-C motif) ligand 2 production (GO:2000343)
